Category: mRNA functions: binding: KH
Species: Caenorhabditis elegans
Database: WormCat

Genes (15):
- akap-1 (KH domain-containing protein akap-1;Tudor domain-containing protein)
- ascc-1 (K Homology domain-containing protein)
- asd-2 (K Homology domain-containing protein;RNA-binding protein asd-2)
- bcc-1 (SAM domain-containing protein)
- F54D1.1 (KHDC4/BBP-like KH-domain type I domain-containing protein)
- gld-1 (Female germline-specific tumor suppressor gld-1)
- gld-3 (Defective in germ line development protein 3)
- K07H8.9 (K Homology domain-containing protein)
- mek-5 (mitogen-activated protein kinase kinase)
- mex-3 (Growth-regulating factor;K Homology domain-containing protein)
- pes-4 (K Homology domain-containing protein)
- pno-1 (RNA-binding protein pno-1)
- vgln-1 (K Homology domain-containing protein)
- Y57G11C.36 (K Homology domain-containing protein)
- Y69A2AR.32 (K Homology domain-containing protein;KH domain-containing protein;Protein kinase domain-containing protein)
